Organism: Homo sapiens
Source: Enrichr library DisGeNET
Set type: genes associated with a disease
Resource: https://www.disgenet.org

Genes (19):
PHEX PEX5 PEX14 PEX12 APP PEX13 SULT1E1 PEX2 MAP3K8 PEX10 PEX7 PIPOX PEX3 PEX19 PEX6 PEX16 PEX26 AAAS PEX1

Gene list: Peroxisome biogenesis disorders
